ONECUT1 (Homo sapiens): relations recorded in MSigDB transcription factor motif sets

ONECUT1 controls expression of ABI1; ADGRB3; ADGRL2; AGPAT4; AK8; ANKRD1; ANKRD28; AP1S2; ARHGEF12; ARK2N; ARL6IP1; ARRDC3; ASTE1; ATP6V1H; BAMBI; BBOF1; BCL11B; BHLHE41; BMT2; BNC2; BRINP1; C1orf122; C6orf62; CA10; CACNA2D3.
ONECUT1 controls expression of CADM1; CALN1; CAST; CBX3; CCAR2; CCL2; CCND2; CCNO; CD68; CDAN1; CDH10; CDH16; CDH6; CDH9; CELF4; CHCHD7; CHD2; CHN2; CLDN14; CLSTN2; CNBD1; CNTN4; COL13A1; COL25A1; CPNE1.
ONECUT1 controls expression of CSMD3; CUX1; DAAM1; DAB2; DCDC1; DCTN1; DGKG; DLX2; EBF2; EDN1; EPN3; ESM1; ETV4; FABP4; FBXO11; FFAR2; FGF8; FLRT3; FNBP4; GABARAPL2; GAL3ST4; GEN1; GNAO1; GPBAR1; GPR85.
ONECUT1 controls expression of GRIK2; GRM3; GSX1; GTF2F2; GUCA1C; HABP2; HBP1; HCN1; HDX; HERC4; HNF4G; HNRNPA2B1; HOXA11; HOXA3; HOXB9; HOXC4; HOXC6; HOXD10; HSD17B14; HTR3B; IGF2BP1; IL1RAPL1; ING2; INPP4B; JARID2.
ONECUT1 controls expression of JAZF1; JPH4; KCNAB1; KCTD15; KLHL1; KTN1; LBX1; LMO4; LMTK2; LRMDA; LRRN3; LTA; LUC7L3; MAB21L2; MAPK8IP1; MAT2A; MBNL1; MEF2C; MITF; MN1; MROH2B; MSTN; MTMR11; MTMR6; MTUS1.
ONECUT1 controls expression of NDST4; NECAB3; NEK11; NEUROD2; NEUROG1; NFIX; NHLH2; NIPBL; NLN; NMNAT3; NOVA1; NPR3; NR2C2; NRAS; NRG1; NSD1; NTF3; NUP107; OGG1; OR2K2; ORC4; OTP; OTX2; PAX3; PAX8.
ONECUT1 controls expression of PAX9; PCDH17; PDGFRA; PDZD2; PDZK1; PDZRN4; PFN2; PHOX2B; PIK3R1; PITX1; PLAG1; PLPPR1; POGZ; POU2F1; POU4F2; PPP1CB; PRDM13; PRDX5; PREX2; PRICKLE2; PRR34; RAI2; RARB; RBFOX1; RCAN2.
ONECUT1 controls expression of RERE; RUNX1; S100PBP; SALL1; SEMA3A; SGIP1; SGTB; SH2D1A; SIPA1; SIX1; SLC12A2; SLC17A6; SLC25A13; SLC6A9; SLITRK1; SOX4; SP8; SPACA9; SPINK1; SRPK2; SSH3; SST; STAT3; STOML2; SULF2.
ONECUT1 controls expression of SYT6; TAFA1; TDRD5; TECTA; THRA; TLE1; TLE4; TNF; TOB1; TOB2; TPP1; TRMT112; TSHZ2; TSHZ3; TSPAN33; TSPAN6; TTC17; TTR; TWIST1; UCKL1; UNG; VLDLR; WASL; WNK1; XPR1.
ONECUT1 controls expression of YRDC; ZC3H11A; ZC4H2; ZDHHC9; ZHX2; ZIC1; ZIC3; ZIC4; ZNF532; ZNF711.
ONECUT1 has its expression controlled by AHR; E2F1; E2F4; FOXN1; HIF1A; HMGA1; MYB; MYC; NR3C1; NRF1; RB1; SP1; SPI1; STAT6; TAL1; TCF3; TFDP1; ZBTB18.